GO term: negative regulation of motor neuron apoptotic process
Species: Sus scrofa
Database: Gene Ontology annotations
Description: Any process that stops, prevents or reduces the frequency, rate or extent of motor neuron apoptotic process.
Identifier: GO:2000672
Synonyms: negative regulation of motoneuron apoptosis
Parent terms: is a negative regulation of neuron apoptotic process; is a regulation of motor neuron apoptotic process
Regulates: negatively regulates motor neuron apoptotic process
Aspect: biological process
Evidence codes: IEA electronic annotation

Genes annotated directly (3):
- CRLF1 (cytokine receptor like factor 1): involved in, IEA
- VPS54 (VPS54 subunit of GARP complex): involved in, IEA
- ZPR1 (ZPR1 zinc finger): involved in, IEA
